# EPI-2418-1 (KIF22)

Organism: Homo sapiens
Source: Harmonizome dataset NURSA Protein Complexes
Set type: protein complex
Association: protein-protein complex associations by identification of protein in complex recovered using IP-MS
Measurement: protein complex by immuno-precipitation followed by mass spectrometry

Genes (109):
- CTNND2 (catenin delta 2)
- TUBA1A (tubulin alpha 1a)
- HLTF (helicase like transcription factor)
- AKAP8L (A-kinase anchoring protein 8 like)
- EEF1A1 (eukaryotic translation elongation factor 1 alpha 1)
- HSPA6 (heat shock protein family A (Hsp70) member 6)
- DNAJB11 (DnaJ heat shock protein family (Hsp40) member B11)
- LOXHD1 (lipoxygenase homology PLAT domains 1)
- EEF1A2 (eukaryotic translation elongation factor 1 alpha 2)
- SACK1D (scaffolding CK1 anchoring protein D)
- TBC1D15 (TBC1 domain family member 15)
- HSPB1 (heat shock protein family B (small) member 1)
- DYNC1LI1 (dynein cytoplasmic 1 light intermediate chain 1)
- DCD (dermcidin)
- HSPA8 (heat shock protein family A (Hsp70) member 8)
- SEC16A (SEC16 homolog A, endoplasmic reticulum export factor)
- PLA2G4A (phospholipase A2 group IVA)
- H2BC10 (H2B clustered histone 10)
- HSP90AA1 (heat shock protein 90 alpha family class A member 1)
- RUFY3 (RUN and FYVE domain containing 3)
- TCP11L1 (t-complex 11 like 1)
- RPS3 (ribosomal protein S3)
- SIK2 (salt inducible kinase 2)
- DNAJA2 (DnaJ heat shock protein family (Hsp40) member A2)
- ACTG2 (actin gamma 2, smooth muscle)
- STIP1 (stress induced phosphoprotein 1)
- RHPN2 (rhophilin Rho GTPase binding protein 2)
- H4C1 (H4 clustered histone 1)
- HSP90AB1 (heat shock protein 90 alpha family class B member 1)
- DHX8 (DEAH-box helicase 8)
- RUVBL1 (RuvB like AAA ATPase 1)
- HSPA2 (heat shock protein family A (Hsp70) member 2)
- P4HB (prolyl 4-hydroxylase subunit beta)
- TUBB7P (tubulin beta 7 pseudogene)
- TUBA4A (tubulin alpha 4a)
- UBAP2L (ubiquitin associated protein 2 like)
- KPNA2 (karyopherin subunit alpha 2)
- PLEKHA5 (pleckstrin homology domain containing A5)
- HSPA1L (heat shock protein family A (Hsp70) member 1 like)
- VIM (vimentin)
- MAP7D3 (MAP7 domain containing 3)
- DIAPH3 (diaphanous related formin 3)
- SND1 (staphylococcal nuclease and tudor domain containing 1)
- IGFBP3 (insulin like growth factor binding protein 3)
- MAP7 (microtubule associated protein 7)
- CKAP2 (cytoskeleton associated protein 2)
- POLD1 (DNA polymerase delta 1, catalytic subunit)
- TUBB2A (tubulin beta 2A class IIa)
- MAGED2 (MAGE family member D2)
- TUBB3 (tubulin beta 3 class III)
- NUP107 (nucleoporin 107)
- SNX9 (sorting nexin 9)
- PUM1 (pumilio RNA binding family member 1)
- GNB2 (G protein subunit beta 2)
- PFKM (phosphofructokinase, muscle)
- P4HA1 (prolyl 4-hydroxylase subunit alpha 1)
- HSPA5 (heat shock protein family A (Hsp70) member 5)
- IQGAP1 (IQ motif containing GTPase activating protein 1)
- NBEA (neurobeachin)
- PRMT5 (protein arginine methyltransferase 5)
- FUS (FUS DNA/RNA binding protein)
- KIF22 (kinesin family member 22)
- CEP170 (centrosomal protein 170)
- HNRNPM (heterogeneous nuclear ribonucleoprotein M)
- MAP7D1 (MAP7 domain containing 1)
- ACTG1 (actin gamma 1)
- AFG2B (AAA ATPase AFG2B)
- POLR1C (RNA polymerase I and III subunit C)
- TUBAL3 (tubulin alpha like 3)
- DDB1 (damage specific DNA binding protein 1)
- SQSTM1 (sequestosome 1)
- NUP93 (nucleoporin 93)
- CAD (carbamoyl-phosphate synthetase 2, aspartate transcarbamylase, and dihydroorotase)
- TUBA1C (tubulin alpha 1c)
- HK2 (hexokinase 2)
- PPP1R13L (protein phosphatase 1 regulatory subunit 13 like)
- PCBP3 (poly(rC) binding protein 3)
- DNAJA1 (DnaJ heat shock protein family (Hsp40) member A1)
- NSUN2 (NOP2/Sun RNA methyltransferase 2)
- CCAR2 (cell cycle and apoptosis regulator 2)
- CDC73 (cell division cycle 73)
- INA (internexin neuronal intermediate filament protein alpha)
- TUBA3E (tubulin alpha 3e)
- PCBP1 (poly(rC) binding protein 1)
- ATP6V1A (ATPase H+ transporting V1 subunit A)
- MOCOS (molybdenum cofactor sulfurase)
- TUBB6 (tubulin beta 6 class V)
- NDRG1 (N-myc downstream regulated 1)
- COPA (coat protein complex I subunit alpha)
- HNRNPU (heterogeneous nuclear ribonucleoprotein U)
- DHX16 (DEAH-box helicase 16)
- TUBB (tubulin beta class I)
- MAP3K6 (mitogen-activated protein kinase kinase kinase 6)
- CPS1 (carbamoyl-phosphate synthase 1)
- RCN1 (reticulocalbin 1)
- MTUS1 (microtubule associated scaffold protein 1)
- TUBB4B (tubulin beta 4B class IVb)
- FAM120A (family with sequence similarity 120 member A)
- KIF20A (kinesin family member 20A)
- MAP2K2 (mitogen-activated protein kinase kinase 2)
- HNRNPR (heterogeneous nuclear ribonucleoprotein R)
- CNOT1 (CCR4-NOT transcription complex subunit 1)
- ZC3HAV1 (zinc finger CCCH-type containing, antiviral 1)
- DSG1 (desmoglein 1)
- XRN1 (5'-3' exoribonuclease 1)
- CLASP2 (cytoplasmic linker associated protein 2)
- HSPA1B (heat shock protein family A (Hsp70) member 1B)
- CCT3 (chaperonin containing TCP1 subunit 3)
- SF3B3 (splicing factor 3b subunit 3)
